GSK614526A
Homo sapiens, Probes & Drugs

Targets (22):
- CIT (citron rho-interacting serine/threonine kinase): inhibitor; biochemical pActivity 6.01
- GSK3A (glycogen synthase kinase 3 alpha): inhibitor; biochemical pActivity 6.44
- AKT1 (AKT serine/threonine kinase 1): inhibitor; biochemical pActivity 5.96
- LATS1 (large tumor suppressor kinase 1): inhibitor; biochemical pActivity 6.2
- PKN3 (protein kinase N3): inhibitor; biochemical pActivity 6.82
- PAK4 (p21 (RAC1) activated kinase 4): inhibitor; biochemical pActivity 7.18
- MARK4 (microtubule affinity regulating kinase 4): inhibitor; biochemical pActivity 5.98
- ATM (ATM serine/threonine kinase): inhibitor; biochemical pActivity 6.52
- PRKCQ (protein kinase C theta): inhibitor; biochemical pActivity 5.93
- GSK3B (glycogen synthase kinase 3 beta): inhibitor; biochemical pActivity 6.36
- PAK6 (p21 (RAC1) activated kinase 6): inhibitor; biochemical pActivity 6.09
- PRKG1 (protein kinase cGMP-dependent 1): inhibitor; biochemical pActivity 7.16
- PRKACA (protein kinase cAMP-activated catalytic subunit alpha): inhibitor; biochemical pActivity 6.84
- MARK2 (microtubule affinity regulating kinase 2): inhibitor; biochemical pActivity 6.12
- PRKX (protein kinase cAMP-dependent X-linked catalytic subunit): inhibitor; biochemical pActivity 8.86
- PRKCD (protein kinase C delta): inhibitor; biochemical pActivity 5.67
- MARK3 (microtubule affinity regulating kinase 3): inhibitor; biochemical pActivity 6.22
- PKN1 (protein kinase N1): inhibitor; biochemical pActivity 6.67
- TTN (titin): inhibitor; biochemical pActivity 6.26
- ERBB3 (erb-b2 receptor tyrosine kinase 3): inhibitor; biochemical pActivity 5.74
- PRKACB (protein kinase cAMP-activated catalytic subunit beta): inhibitor; biochemical pActivity 6.29
- AKT2 (AKT serine/threonine kinase 2): inhibitor; biochemical pActivity 6.03
